Organism: Homo sapiens
Source: Enrichr library Rare Diseases GeneRIF ARCHS4 Predictions
Set type: genes associated with a disease
Resource: https://www.ncbi.nlm.nih.gov/gene/about-generif

Genes (200):
TNFSF9, CMPK2, PTGS2, TAP1, PFKFB3, MSC, TNFAIP2, TYROBP, GPR84, CCL3L3, FGR, HLA-B, SIGLEC9, LILRB4, NCF1, AQP9, LCP1, NCF1B, NIPAL4, IL10RA, AMPD3, IFIH1, CD68, LYN, NFKBIE,
RNF19B, IRF9, PARP12, SOD2, SPI1, CD4, CD80, ARAP1, RAB7B, ADA2, APOBR, CTSZ, TRIM25, TICAM1, GPR132, GPSM3, PTPN1, CD83, CSF2RB, GBP2, LILRB1, MMP19, FTL, C3AR1, AOAH,
NFAM1, GRN, MX2, SPHK1, SLC15A3, DUSP5, ISG20, RHOG, TLR2, MAN2B1, CCR5, RHBDF2, ITGAX, ELL, ADGRE2, OASL, LGALS9, FCGRT, UNC93B1, IL1B, SLAMF1, CD53, EFHD2, LILRB2, DUSP2,
LILRA6, STX11, NINJ1, SMAP2, GMIP, IL10, IL1RN, TNFRSF1B, TLR4, LILRA3, DHX58, NCF2, LCP2, AP5B1, RSAD2, ZC3H12A, FFAR3, IFI30, MYO9B, WAS, CD40, CCRL2, GRAMD1A, CTSS, IRF1,
VAV1, IFIT3, MYO1G, TNFRSF14, TLR8, LILRB5, GBP1, MGAT1, HLA-E, SLAMF7, NCF1C, TOM1, OAS2, THEMIS2, PIM3, LITAF, LAPTM5, OSCAR, EPSTI1, SUSD6, CASP5, VASP, IL15RA, HLA-A, EHD1,
SECTM1, TRAF1, KMO, HCK, LILRA5, CEBPB, C5AR1, IFI35, RASSF5, SOCS3, HCLS1, ADAM8, IRF5, PILRA, ZNFX1, PPP1R18, NFKB1, CD274, TNFAIP8, NFKB2, NOD2, EMILIN2, SBNO2, PLAUR, ARRB2,
PIK3R5, TYMP, TNF, ADORA2A, ICAM1, SIGLEC1, SLC43A2, FCGR2B, IRF7, PARP14, ACSL1, PTAFR, PLEKHO1, MOB3C, SQOR, FMNL1, TNIP3, CYTH1, PLEKHO2, RELB, TNIP1, NEURL3, ADPRH, LRRC25, SIRPA,
STAT5A, ACOD1, HELZ2, TCIRG1, CCL3, BCL3, LSP1, PRKCD, LACTB, IER3, CLEC4E, SLC2A6, PIK3AP1, BCL2A1, IRAK2, CYTH4, CCR1, NPL, FCER1G, LILRB3, RPS6KA1, OGFR, IL27, SRC, ELF4

Gene set: Interferon gamma receptor 1 deficiency
